Disease: Noonan Syndrome
Species: Homo sapiens
Database: DisGeNET, all sources
UMLS: C0028326
Class: Disease or Syndrome

Score 0.3 or more (24):
KRAS, PTPN11, RAF1, SOS1, RIT1, LZTR1, SHOC2, NRAS, BRAF, MAP2K1, HRAS, MAP2K2, SOS2, RRAS2, A2ML1, MRAS, RASA2, RRAS, CBL, NF1, PPP1CB, EPHA2, KAT6B, RASA1

Score 0.1 to 0.3 (7):
APAF1, ATR, CPAP, CEP63, EPHB2, GH1, MAPK1

Score below 0.1, mostly text-mined (54):
ACP1, PTEN, ZHX2, SLC25A3, REG1A, PTPRU, IGF1, CDC42, MVD, PRKN, MAPK3, MAP2K7, STAT5B, XYLT2, MUL1, CBLL2, ACVR1, AMH, ARAF, CDC25C, DTX1, ELK1, FHL1, GRIN1, GRIN2B,
IGFBP3, MYC, NOTCH1, PDGFRB, MAPK7, PTPN1, RASGRF1, RNASE3, RPL6, RPS6KA3, CCL3, SHOX, STAT3, STAT5A, USF1, NCK2, MPZL1, ARHGEF2, PTPRT, SGSM3, MED18, SLC2A4RG, ZNF462, MTG1, CDAN1,
DSG4, SPRED1, MIR195, MIR223
